Organism: Mus musculus
Source: Gene Ontology annotations
Aspect: cellular component
Evidence codes: IBA biological aspect of ancestor; IDA direct assay; IEA electronic annotation; IMP mutant phenotype; ISO sequence orthology; ISS sequence or structural similarity

Genes annotated directly (20):
- Ahcyl1 (S-adenosylhomocysteine hydrolase-like 1): located in, ISS; IEA; ISO
- Atad3a (ATPase family, AAA domain containing 3A): is active in, IEA; ISO
- Atg14 (autophagy related 14): located in, IDA PMID:23455425
- Atg5 (autophagy related 5): located in, IDA PMID:23455425
- Bcl2l10 (Bcl2-like 10): located in, ISS; ISO
- Clcc1 (chloride channel CLIC-like 1): located in, ISS; IEA; ISO
- Eif2ak3 (eukaryotic translation initiation factor 2 alpha kinase 3): is active in, ISO
- Fate1 (fetal and adult testis expressed 1): is active in, IBA | located in, ISO
- Mboat7 (membrane bound O-acyltransferase domain containing 7): is active in, IBA | located in, ISS; IEA; ISO
- Pdzd8 (PDZ domain containing 8): is active in, IBA; ISO | located in, IDA PMID:29097544; IEA; ISO
- Psen1 (presenilin 1): located in, IDA PMID:19834068; IEA
- Psen2 (presenilin 2): located in, IDA PMID:19834068; IEA
- Rab38 (RAB38, member RAS oncogene family): located in, IEA; ISO
- Selenon (selenoprotein N): is active in, IMP PMID:32661288
- Serac1 (serine active site containing 1): located in, IEA; ISO
- Tmem41b (transmembrane protein 41B): located in, IDA PMID:30352685; IEA; ISO
- Tmx1 (thioredoxin-related transmembrane protein 1): is active in, ISS; IEA; ISO
- Tmx2 (thioredoxin-related transmembrane protein 2): is active in, ISS; IBA; ISO | located in, IEA; ISO
- Tomm40 (translocase of outer mitochondrial membrane 40): located in, IEA; ISO
- Vps13a (vacuolar protein sorting 13A): located in, ISS; IEA; ISO

Genes annotated directly: located in, ISO (4):
Bcap31, Itpr1, Pkd1, Rab32

Genes annotated directly: located in, ISO; IEA (5):
- Acsl4 (acyl-CoA synthetase long-chain family member 4)
- Canx (calnexin)
- Stx17 (syntaxin 17)
- Tomm20 (translocase of outer mitochondrial membrane 20)
- Zfyve1 (zinc finger, FYVE domain containing 1)

GO term: mitochondria-associated endoplasmic reticulum membrane contact site
A zone of apposition between endoplasmic-reticulum and mitochondrial membranes, structured by bridging complexes. These contact sites are thought to facilitate inter-organelle calcium and phospholipid exchange.
Identifier: GO:0044233
Synonyms: endoplasmic reticulum-mitochondrion membrane contact site; ER-mitochondrion membrane contact site; mitochondria-associated ER membrane; mitochondria-associated membrane; mitochondria-endoplasmic reticulum (ER) contact
Parent terms: is a organelle membrane contact site
